# PMC8283158-mmc2.xlsx-TCF4 Glut-Gene TCF4

Organism: Homo sapiens
Source: Enrichr library Rummagene transcription factors
Set type: gene sets mined from supplementary tables of open-access papers
Resource: https://rummagene.com/

Genes (984):
ICAM1, LRP10, CAV1, PSMD8, CHRNA3, SLC17A6, DIPK2A, SRRM4, RNH1, PROSER2, TOP2A, PALLD, PAK3, AEN, PLIN3, PRSS23, CLTA, SPP1, MGAT4B, REEP2, PLXNB2, GPRIN3, EPHB4, CCL2, ZNF732,
STMN1, ARHGAP31, CCNG2, NES, GLI3, ANXA11, TIMP1, IRS2, CAV2, CTSB, SOX4, F2RL1, SLC35F6, AGTRAP, CST3, YIF1B, TCF12, SERPINE1, SERPINB8, SVIP, RGS3, DAD1, MBNL3, SYNE2, LATS2,
MOGS, CNP, EPHA2, EMILIN2, EPB41, AHNAK2, ROBO3, EHD2, LDLRAD4, FILIP1L, FADS3, GLIPR2, CCDC3, KMT2A, PSMD13, ANXA2P2, ADAMTS15, GPX1, KLHDC8A, RSU1, WSCD1, NRP2, RCOR2, BHLHE40, CCDC14,
PREB, SLC52A2, GAS2L1, PPIB, FIGN, HNRNPA1L3, SEC61A1, TUBB6, MLLT3, RELN, MAF, CENPF, KIF21A, CLDN6, CTSC, CRIM1, CD248, TNFAIP1, ADAMTS14, TPM3, GJA1, LIF, NDST3, HSPG2, FHL3,
UNC80, PBX3, ENDOD1, ANKRD52, AXL, KLHL24, BOK, PDIA4, KCNH8, CBX5, ABCA1, DAPK3, SEMA6A, CCKBR, RAB13, CALR, CRELD2, SFXN3, NCAN, TFPI2, PLA2G3, HMGA2, CD151, DCX, TNFRSF1A,
CSPG5, SYDE1, LMNA, SDC1, ARHGEF6, SURF4, NAA16, EIF5A, RRM2, IL27RA, ZBTB7B, RAC3, EMP3, ACHE, NAPB, CX3CL1, PLAUR, ADAMTS1, SLC2A3, STC1, COL13A1, ARHGAP23, ITPKB, GASK1B, AP2M1,
NEDD9, SLC15A2, ZCCHC24, BAK1, L1CAM, PEA15, COLGALT1, ACTN1, FRMD8P1, ADAM11, SCN3A, SYT2, SWAP70, RHOC, COL5A3, SLC35F2, HAP1, SST, APOL6, TPM1, BHLHE22, VPS25, PBRM1, CTF1, TAGLN2,
P4HB, IL1RAP, SDC4, THSD7A, COL5A2, CNN3, ITGB4, ADAM15, FLNB, RGS5, PI15, TMEM63B, RFX3, LHX9, TIMP3, CCN1, CSRNP1, PHLDA2, S1PR3, ANKRD1, UPP1, NR2F1, CBFA2T2, LOXL2, ADAM19,
SDF4, HRAS, PTPRU, SMPD1, SPRY1, SPOCD1, HMGA1, MYO9B, ITGA5, ARHGEF1, GRWD1, MYADM, PFN1, ACTB, RHBDL3, PIM1, OAF, KIAA1549L, MRPL49, INF2, DAB2, FAM241A, NIBAN2, ACVR2B, NT5E,
CSRP1, PTPRZ1, SEMA5A, PFKP, FOXP2, CYP26A1, NIN, CNN1, KLHL35, MAP2K6, SYNJ2, MICALL1, NFIA, BLVRB, SRGAP3, EPHA3, THBS2, IKBKE, PTN, ZKSCAN1, PGAP6, ETV4, RUNX1T1, NPPC, TUBA1C,
IFITM1, EDN1, ITGAV, PDLIM7, GDF15, PTPRE, ELK3, SYNPO, PLAU, MIB1, CARS1, RTKN2, AP2S1, ANXA6, TIGAR, OLFML2B, MSI2, CCDC184, GRIA4, RPS6KA4, TGFB2, BAX, RIN1, NUAK1, DACH1,
TLR3, PVR, EIF5AL1, PDE1C, LAMP1, SLC2A14, TCEAL9, COL1A1, SORBS2, PIK3CD, ADAMTS16, FRMD8, DBI, ZMAT3, DCC, KIRREL2, PARP14, CDH6, ITPRIP, GBP3, MYOF, ANXA2, LRATD2, SYT4, GREM2,
NOCT, FHL2, AKAP12, ARPC1B, SH3D19, DLL3, EIF4EBP1, ROR2, AHNAK, ZNF600, TRMT9B, EDNRB, COL4A2, NEK7, COL6A3, ACSS2, CLU, DOK5, EHD1, FURIN, ZNF708, LYPD1, ACTG2, ELOVL1, CD44,
DACH2, CD34, ENO1, SLC66A3, FBLIM1, ARL4C, HYOU1, ARMCX2, DNPEP, ATF3, TIAM2, MRPL41, DSG2, ITGB3, ATP8A1, CNTNAP3, KCNA2, OLFML3, HEG1, FTH1, CDKN2C, TMC6, IER5L, ADA, CLDN1,
GIPC1, BCAP31, ADGRL2, SLC20A2, SIL1, TMEM250, KAT6B, GSTO1, TAP2, POU4F1, MANF, SPRY4, PWWP3B, ATM, TNFRSF12A, GPR37, HMOX2, PLS3, VASP, IGFBP4, PLTP, KIF1C, GFRA1, GRN, ASXL3,
NIBAN1, HBEGF, WARS1, ARHGDIA, SRPX2, APOLD1, GDF10, TLN1, ADCYAP1R1, PXDC1, CBLB, TNIP1, EMP1, TMED9, FABP3, PKM, NPTX2, VCL, POLR2E, AJUBA, CAPN1, PDLIM1, OSMR, TFE3, SHC1,
MYL12A, NFE2L1, TCF4, INHBA, MFAP3L, RPS27L, BAALC, NFATC2, CRABP1, GNG2, ARSA, NAALAD2, EPHA5, S100A16, DCTD, FST, IL13RA1, RGS14, P3H3, CCN2, P3H1, PSD3, PDLIM2, AEBP1, RRAS2,
CNTN2, TPST2, PIPOX, ZNF90, OGT, CALB1, RAB31, MYO1C, COL18A1, ARSJ, CARD10, FMN2, DRAM1, VIPR2, TRAF1, NEK6, PCYT1A, AFP, SFRP2, CD320, EBF3, CNTNAP3C, RHBDF1, TAP1, IFITM2,
ADAM9, KIRREL1, SLC35F1, PAPSS2, GYPC, SLC4A8, ANXA1, SEMA6D, ELAVL3, NREP, CAVIN1, PCK2, ZNF718, KCNG1, PLXND1, SOCS1, FUT9, MAFF, PRNP, PCLO, ZC3H12C, ABAT, PHLDB3, ATF7IP, IL4R,
RRBP1, HSPA12A, ALDOA, MCHR1, PML, SLC7A5, SDC2, ZNF704, VASN, ITGA3, APLP2, SLC15A3, SEMA3C, NDUFAF8, PPP1R14B, PCDH18, NTRK2, MMP9, MSRB3, ARHGAP29, MALT1, PLOD3, NID1, SLC39A1, TUFT1,
FOSL1, RHOJ, CACNA1A, CAP1, MYL6, TNFRSF10B, LGALS3, OPTN, PHIP, NCKAP5, CREB5, CHD7, RAB32, LPCAT2, CALD1, TPM2, CNTNAP1, ZNF292, FOSL2, ARHGAP21, MMP25, SQSTM1, NOMO2, RAB3B, HEXB,
PLCH1, FSIP2, P3H2, ALCAM, IGFBP2, DYSF, PGPEP1, PIEZO1, WLS, MYH9, ECE1, TNFRSF10A, ADGRG6, RHOB, TSPO, PCSK2, INSM1, HSP90B2P, TNFAIP3, PRDX1, COL5A1, FNDC5, PRDM8, NCLN, CDKN2B,
TRIM69, DNM2, TPD52, LOX, EHD4, KLF10, TENT5B, CYP1B1, NHLH1, RSPO2, ADGRV1, TAPBP, MSX2, RSPO3, S100A10, SHISA5, ARPC2, VASH2, FRMD4A, PLXNA2, ETS1, SESTD1, SSTR2, ALPK2, SPARCL1,
ADM2, NFASC, FMN1, ZNF445, CLIC1, CDC42EP1, HDAC7, SPARC, TGFB1I1, METRNL, CCDC124, CNN2, TMEM43, CBLN2, IGFBP5, RIF1, DIO3, TGFBR2, CYSTM1, TKT, STX11, TMTC2, FLNA, LGALS1, TMEM214,
NQO1, KCNK10, RBPMS, APOL2, OPRK1, NEUROD4, SLC39A7, CHST3, DISP3, SLC2A8, FHOD1, NOMO1, MID1, CREB3L1, TRIB3, GALNT17, SLC2A1, ATP2B4, TMEM132D, SLCO2B1, DNER, HSPB1, COTL1, FGD4, RELB,
CD99, TGFB1, IGDCC3, TACC1, OGFRL1, RAB34, ADM, ZFP36, FZD10, MMP19, B3GNT2, TNFRSF9, ARHGDIB, TEAD3, EFNB2, NBEA, GBP1, ARAP3, PCDH8, SBNO2, IRS1, CPA4, MAP6, SCARF2, STC2,
ZIC3, MMP14, IFIT3, EPHA7, ARHGAP26, ZNF117, TNFRSF10D, AFDN, DTX3L, TAGLN3, PODXL, COL6A2, CNTNAP2, ENG, DDX39B, SLC12A4, RRAS, NEFM, RGS4, PAPPA, APLN, GADD45A, DUSP3, SHISA2, SPRED3,
IRF1, RSPO1, MRC2, HNRNPA1, H1-0, EDNRA, CLSTN2, FLNC, FBN2, NOMO3, DOCK5, TXNDC17, GLIS3, RIC8A, ITGA7, ZNF716, CRYBG3, ABHD4, SP100, ENC1, NECTIN2, EGR1, SAMD4A, TUBB2A, DPYD,
EBF2, CAPN2, SEC61B, ACVR2A, HNRNPA1L2, KIF5C, SEL1L3, ZNF728, PLD3, MCTP1, RPS6KA6, P4HA2, ZNF726, PBX1, TNC, MYL12B, SHISA4, PDGFB, MAN1B1, PFDN1, PHF21B, INA, NDUFS5, CHPF, SPHK1,
COL12A1, KALRN, NFKBIA, QSOX1, MAN2A1, ITGB1, POU2F2, DPYSL3, AP5B1, TNIK, TOX, TLR4, COL4A1, STX3, IFFO2, KNL1, DTNA, SH3BP4, ERAP1, PTPRN, STMN2, MASP1, MARVELD1, LAMC1, VGF,
RCAN1, ATP1A1, ADAM22, MTHFD1L, BCAR1, LMX1B, UBN2, SERPINH1, KREMEN1, FTL, CPT1A, MAPK8, CD24, MT-CO1, NOP10, ELAVL2, SETBP1, IL6R, A2M, PCDHGC3, EBF1, ROBO2, MNDA, APOL1, LIPH,
MLF2, IFITM3, COL11A1, CHRNB4, GSTP1, PREX2, CDKN2A, ARRDC3, GLIPR1, COL17A1, ASPM, BCAT2, HABP4, ORAI1, SYNDIG1, CSF1, CCDC80, CSPG4, GBP2, VGLL3, SLC52A1, MYL9, DBNDD1, HK1, SEC24D,
GADD45B, CP, ACTN4, PAPLN, PBXIP1, EPAS1, TPM4, GPC1, FDXR, THSD7B, MAPK10, AIFM2, ECM1, CCND3, CAMK1D, PRKCD, NFIB, SLC1A5, SLIT1, AGPAT2, NEUROG2, PRKDC, MICAL2, TFDP2, NFKB2,
TMEM158, HSPA5, ELAVL4, TAGLN, CD63, EGFL7, CPNE4, RNF19A, ST3GAL2, PTX3, NAB1, APC, COL2A1, LIMA1, NFE2L2, CLN8, FKBP10, ATP1A2, ACTA2, SNCAIP, SLC3A2, TCIM, SSBP4, INHBB, PTPN13,
MAN1A1, USP49, CDC42EP5, AMOTL2, ABCA5, ONECUT2, PLAT, ANXA3, ST18, SLC39A14, GMDS, SH3BGRL3, GREB1L, CKAP4, FERMT2, RUNX1, IER3, PLOD1, B3GAT3, UBASH3B, TRIM36, IQGAP2, STK32A, CDCP1, RGMB,
MDGA1, DUSP5, SPATS2L, LGALS3BP, OLFML2A, TNFRSF10C, RFTN1, S100A11, PREX1, ZEB1, SOX11, CSRNP3, SLC26A11, UBTD1, TFAP2B, KDR, MMP2, PIK3R3, BCL9L, SEC14L2, ITGB5, PDIA6, HECTD3, SCG3, TNFRSF21,
RHBDF2, JUNB, SESN2, LCOR, PON2, NCAM1, FZD5, THBS1, PLCD3, OTOGL, TPBGL, PDP1, TRIP6, GAP43, MVP, SCN8A, WFS1, TGFBI, GNG11, SLFN5, NUAK2, GNG12, STEAP3, NPR3, MSN,
ZYX, RUNX2, STAT3, HSP90B1, ASS1, KIFC3, CDKN1A, ISL1, B2M, WTIP, LAMB1, KIAA1671, AUTS2, MAMDC2, CNTNAP3B, ALKAL2, STAC, PLK2, RAB29, BCAR3, PPM1F, CAMK2D, AFF2, LASP1, HMGB2,
SLC1A2, WDR1, LITAF, TMSB4X, PHLDA3, MKI67, EDA2R, BSG, ANXA5, FRMD6, JUN, SLC22A23, CAPNS1, XYLT2, CDCA7L, SOCS3, ADAM12, IGFBP3, ZNF490, SULF2, ZNF493, RNF181, CD59, P4HA1, STK10,
YBX3, PTPRJ, NACC2, SYNGR2, ZNF595, PYHIN1, WSB1, PSMB8, ADAMTS9

Study: PMC8283158
